Transcription factor: GRHL3 (grainyhead like transcription factor 3)
Species: Homo sapiens
Database: ChEA3 tissue library, lung
Content: genes co-expressed with the factor in samples of this tissue

Co-expressed genes (300):
PKP1 PGLYRP3 JUP NECTIN1 KRT16 KRT6A LYPD3 SERPINB5 FOXE1 PERP SPRR1B DSG3 A2ML1 GBP6 IGSF3 SFN TP63 ADGRF4 KRT5 IVL CERS3 SACK1B GJB5 DSC3 PTGFRN
KRT17 TRIM29 NTRK2 SACK1C SPRR1A TGM1 FETUB SERPINB13 ITGB4 RAPGEFL1 SPRR2D SPRR3 GJB3 SLC9A2 KRT6B GJB2 SACK1H MICALL1 ZNF750 EPN3 SLC20A2 KRT14 IRF6 ABCC5 PKP3
TMPRSS11F SPRR2A KLF5 CELSR2 NHSL3 ARTN ARHGEF4 LAD1 FAT2 TGFA CSTA P2RY2 SOX2 PPL CLDN1 KRT19 TMPRSS11D CALML3 TACSTD2 TNS4 KLK10 SLC2A1 ANXA8 GRHL2 TUFT1
KLK7 IL36RN SLC39A2 TNFRSF21 KRT6C DIP2B FGFBP1 LRRC8A FERMT1 LY6D KCNK1 CAPN1 PTPRZ1 FAM110C CKMT1A KLK9 WNT7B SDC1 PLEKHG6 KRT16P6 GCLC DSG2 TTLL12 MARK1 PAK6
KRT4 KRT16P5 ADH7 RIPK4 GJB6 RP11-804M7.2 DLG5 NECTIN4 BNC1 CYP2S1 ABHD17C DLG1 GPR87 CBLC SPTBN2 ALDH1A3 CTC-518B2.8 KRT15 VANGL1 PTGES RHCG UGT1A2P UPK1B CKMT1B BICD2
S100A14 TMPRSS11A MUC20 KRT13 IPPK DQX1 EPS8L1 ABCA13 AC114812.5 ABCA12 POF1B TRAF7 SOX15 CYP26A1 SLURP1 WNK2 RHOV NFE2L2 SSH3 EIF4G1 LRRC1 KIAA1671 OVOL1 UGT1A7 ST14
RHOD ESRP1 ADAM23 RBBP8NL FUT3 RP11-443P15.2 SLC6A9 HES5 GIPC1 IL20RB CLCA2 SRMS CLDN4 SOX21 IGSF9 SP6 PANX2 TMPRSS4 C22orf23 B3GNT3 ITGA6 SLC6A8 PLCB3 ARHGEF16 CAPN14
DSC2 TMPRSS13 UGT1A3 DNAJB3P PLD1 DSP RAET1L SPAST TET3 RP11-989E6.13 AC114812.10 TCF20 IL22RA1 IGF2BP2 NCKAP1 TTC9 KDF1 SOWAHB PTBP3 RP11-565P22.6 GALNT3 NAA50 TTC22 CLCA4 FXYD3
SEMA3F CDC42BPG EVPL KLK8 GLTP AC005336.4 CTSV UGT1A4 SPINT1 KLK5 UPK3BL1 MARK2 CLDN7 FOXA1 CTAGE8 PTPRF VDAC1P3 TNK1 CLSTN1 RNF225 UPK2 SULF2 CRYBG2 UGT1A5 MDFI
PKP2 FBXL19 EPHA1 SELENOI RNF224 ALPP KLK13 EPHB6 SEMA4B PTHLH ZNF385A MYO5B C6orf132 PPP1R13L SACK1G ARHGAP8 HS6ST2 GJB4 PLCH2 NCCRP1 STRN BAIAP2L1 CYP4F11 PAX9 ADAM15
RTKN ACAP2 SLC25A10 NRARP DROSHA B4GALT4 AC012501.3 SCRIB PROM2 JAG1 DDR1 RCC2 SH3RF2 SERPINB2 CD109 LYPD6B ANXA8L1 COL17A1 PLA2R1 HACD2 SUSD4 ERMP1 RP11-393K19.1 KRT80 INAVA
MST1R DAG1 PCNX3 KCTD1 SPRR2E CAMSAP3 LSR GSTA9P JAG2 NLRP2 LARGE2 ELMO3 AC004920.2 RP11-757F18.3 PRKCI DNAJC19P5 PRSS22 RPTN TINAGL1 TMEM54 PLEKHG3 TRAF4 GSTA1 TFG KLK4
